GO term: 1-phosphatidyl-1D-myo-inositol 4,5-bisphosphate catabolic process
Species: Bos taurus
Database: Gene Ontology annotations
Description: The chemical reactions and pathways resulting in the breakdown of 1-phosphatidyl-1D-myo-inositol 4,5-bisphosphate.
Identifier: GO:1902634
Synonyms: 1-phosphatidyl-1D-myo-inositol 4,5-bisphosphate breakdown; 1-phosphatidyl-1D-myo-inositol 4,5-bisphosphate catabolism; 1-phosphatidyl-1D-myo-inositol 4,5-bisphosphate degradation
Parent terms: is a glycerophospholipid catabolic process; is a 1-phosphatidyl-1D-myo-inositol 4,5-bisphosphate metabolic process
Aspect: biological process
Evidence codes: ISS sequence or structural similarity

Genes annotated directly (1):
- SYNJ1 (synaptojanin 1): involved in, ISS
